Organism: Homo sapiens
Source: Harmonizome dataset Pathway Commons Protein-Protein Interactions
Set type: interacting protein
Association: protein-protein associations from low-throughput or high-throughput protein-protein interaction data
Measurement: association by data aggregation

Genes (13):
ACTN2, AKAP9, CAMK2A, CAMK2B, CAMK2D, CAMK2G, DLG4, GRIN1, GRIN2A, GRIN2B, GRIN2C, GRIN2D, NEFL

Gene set: SLC6A20
solute carrier family 6 (proline IMINO transporter), member 20. Transport of small hydrophilic substances across cell membranes is mediated by substrate-specific transporter proteins which have been classified into several families of related genes. The protein encoded by this gene is a member of the subgroup of transporter with unidentified substrates within the Na+ and Cl- coupled transporter family. This gene is expressed in kidney, and its alternative splicing generates 2 transcript variants. [provided by RefSeq, Jul 2008] (NCBI Entrez Gene Database, 54716)
Link: http://www.ncbi.nlm.nih.gov/gene/54716
